Set: mitochondrial translational elongation
Species: Homo sapiens
Database: Harmonizome dataset GO Biological Process Annotations 2015
Description: The successive addition of amino acid residues to a nascent polypeptide chain during protein biosynthesis in a mitochondrion. (Gene Ontology, GO_0070125)
Link: http://amigo.geneontology.org/amigo/term/GO:0070125
Set type: biological process

Genes (84):
AURKAIP1, CHCHD1, DAP3, GADD45GIP1, GFM1, GFM2, KGD4, MRPL1, MRPL10, MRPL11, MRPL12, MRPL13, MRPL14, MRPL15, MRPL16, MRPL17, MRPL18, MRPL19, MRPL2, MRPL20, MRPL21, MRPL22, MRPL23, MRPL24, MRPL27,
MRPL28, MRPL3, MRPL30, MRPL32, MRPL33, MRPL34, MRPL35, MRPL36, MRPL37, MRPL38, MRPL39, MRPL4, MRPL40, MRPL41, MRPL42, MRPL43, MRPL44, MRPL46, MRPL47, MRPL48, MRPL49, MRPL50, MRPL51, MRPL52, MRPL53,
MRPL54, MRPL55, MRPL58, MRPL9, MRPS10, MRPS11, MRPS12, MRPS14, MRPS15, MRPS16, MRPS17, MRPS18A, MRPS18B, MRPS18C, MRPS21, MRPS22, MRPS23, MRPS24, MRPS25, MRPS26, MRPS27, MRPS28, MRPS30, MRPS31, MRPS33,
MRPS34, MRPS35, MRPS5, MRPS6, MRPS7, MRPS9, PTCD3, TSFM, TUFM
